epidermis stratum spinosum hyperplasia
Mus musculus, Mouse Genome Informatics, Mammalian Phenotype annotations of single-gene genotypes

increase in the number of normal cells in normal arrangement in the epidermis stratum spinosum, typically resulting in increased size

Identifier: MP:0009611
Synonyms: hyperplastic epidermal stratum spinosum; prickle cell layer hyperplasia; spinous layer hyperplasia
Parent terms: is a abnormal epidermis stratum spinosum morphology
Child terms with annotated genes: acanthosis (44)

Genes whose perturbation gives this phenotype (3):
- Abhd5 (abhydrolase domain containing 5): Abhd5<tm1.1Rze>/Abhd5<tm1.1Rze> PMID:20023287
- Fgfr2 (fibroblast growth factor receptor 2): Fgfr2<tm3Ewj>/Fgfr2<+> PMID:22585574
- Lbr (lamin B receptor): Lbr<ic>/Lbr<ic>

Further genes annotated to more specific terms (43):
- Ahr (aryl-hydrocarbon receptor)
- B4galt1 (UDP-Gal:betaGlcNAc beta 1,4- galactosyltransferase, polypeptide 1)
- Card14 (caspase recruitment domain family, member 14)
- Cdsn (corneodesmosin)
- Ctsl (cathepsin L)
- Dsg4 (desmoglein 4)
- Dsp (desmoplakin)
- Ercc2 (excision repair cross-complementing rodent repair deficiency, complementation group 2)
- Ercc3 (excision repair cross-complementing rodent repair deficiency, complementation group 3)
- exf (exfoliative)
- Flg (filaggrin)
- Gsdma3 (gasdermin A3)
- Hr (Hr, lysine demethylase and nuclear receptor corepressor)
- Il22 (interleukin 22)
- Il36rn (interleukin 36 receptor antagonist)
- Itgb2 (integrin beta 2)
- Krt1 (keratin 1)
- Krt10 (keratin 10)
- Krt2 (keratin 2)
- Krt9 (keratin 9)
- Lamc2 (laminin, gamma 2)
- Mpzl3 (myelin protein zero-like 3)
- Mta2 (metastasis-associated gene family, member 2)
- Nfkbia (nuclear factor of kappa light polypeptide gene enhancer in B cells inhibitor, alpha)
- Nfkbiz (nuclear factor of kappa light polypeptide gene enhancer in B cells inhibitor, zeta)
- Pkp3 (plakophilin 3)
- Pnpla1 (patatin-like phospholipase domain containing 1)
- Pstpip2 (proline-serine-threonine phosphatase-interacting protein 2)
- Relb (Relb proto-oncogene, NFKB subunit)
- Scd1 (stearoyl-Coenzyme A desaturase 1)
- seb (seborrheic dermatitis)
- Sharpin (SHANK-associated RH domain interacting protein)
- Snap29 (synaptosomal-associated protein 29)
- Spink5 (serine peptidase inhibitor, Kazal type 5)
- St14 (suppression of tumorigenicity 14 (colon carcinoma))
- Stat6 (signal transducer and activator of transcription 6)
- Svep1 (sushi, von Willebrand factor type A, EGF and pentraxin domain containing 1)
- Tmem79 (transmembrane protein 79)
- Trp63 (transformation related protein 63)
- Ttc7 (tetratricopeptide repeat domain 7)
- Tuft1 (tuftelin 1)
- Uros (uroporphyrinogen III synthase)
- Xpa (xeroderma pigmentosum, complementation group A)
